# Khdrbs1 (KH domain containing, RNA binding, signal transduction associated 1)

Organism: Mus musculus
Source: RegNetwork

Targets (23):
Btk, Lyn, Grap, Grb2, Rac3, Rasa1, Srsf1, Src, Hnrnpa1, Nedd1, Spag16, Prmt1, Lck, Khdrbs1, Fyn, Rbm39, Yes1, Cd40, Ddx4, Nck1, Ripk1, Ncoa5, Gtf2e2
